PMC7455496-aaz7809 Table S2.xlsx-down Genes Upon coculture-TCR8 CD4
Homo sapiens, Enrichr library Rummagene signatures

Study: PMC7455496
Set type: gene sets mined from supplementary tables of open-access papers
Resource: https://rummagene.com/

Labelled down (46):
PSG4, CBX6, NOL3, MAF, PSG6, PLEC, PRB4, NHSL2, FHIT, UBE2Q2, IGFBP4, RASA3, PRB2, LPGAT1, CEACAM5, IRF1, PARP14, SLC25A45, HBEGF, PSG7, PSG1, GBP3, CEACAM1, PSG9, APOL6,
SNAI3, ZNF276, AQP3, PSG3, PSG8, NRROS, USP10, S1PR1, GBP1, HSF4, PRB1, DTX3L, EMILIN2, PRH2, PRH1, FAM13A, PRB3, CEACAM6, GBP2, CEACAM7, LIMS2
